Organism: Mus musculus
Source: miEAA, miRWalk GO mature

microRNAs (2):
mmu-miR-15a-5p, mmu-miR-30e-5p

microRNA set: GO0033129 positive regulation of histone phosphorylation
